Organism: Homo sapiens
Source: Enrichr library ENCODE TF ChIP-seq 2015
Set type: target genes near binding peaks of a transcription factor in ChIP experiments
Resource: http://genome.ucsc.edu/ENCODE/downloads.html

Genes (2723):
U2AF1L4, EPB41L4A-DT, MTFR2, CEP290, TMEM35B, TMEM175, PLP1, DNAH10, MZT1, EFCAB13, MZT2A, ERBB4, VPS50, ARPP19, MIR367, DCAF16, ZNF767P, SLC39A13, RIBC2, LIN28B, TRABD2A, BCAT2, ATP23, ZNF629, HCFC2,
ABCF3, C17orf100, TARS3, SCN4B, RNF166, ZNF625, ANTXR1, DOT1L, CCDC181, MEF2A, CDH1, PEX5L, MMGT1, ZNF322, MTRF1, XRRA1, ZNF490, WDR5, LOC100134229, NUP62, LOC100506844, ZC3H3, ADAM12, RDH13, PON2,
REV3L, ZWILCH, PRKAG2, LMBRD2, MAEA, CDCA2, HOATZ, ANKRD18DP, UBP1, INO80C, COL21A1, RCHY1, ESYT2, GTF2H2C, ZBTB10, RBPJ, MFAP1, APLP2, RGN, PMAIP1, NSMCE1, GARIN5A, VWA3B, DHRS3, INTS13,
C11ORF48, GLB1, TPRKB, AP5Z1, BTBD17, ARL15, SNAP25, MIR3175, DPYSL2, CNN2, ZC3H4, MIR210, PERP, VGF, ARMH4, STX18, GRIA2, NPTX2, CXADR, FOXK1, HEMK2, FAM149A, TMEM161B, SNORD24, PATL1,
LOC643037, ATP6V0B, NECTIN3, LOC441177, ADCY6, IGSF9, GPR61, LRRC49, GLUD1, H2BC21, SLC29A2, FAM81A, TBX20, ZNF426, FRMD3, SRPRA, CFAP57, SF3B2, CHAMP1, GTF2I, BANF1, TMEM128, CCDC47, GGH, ANKRD50,
ANKZF1, LOC100507373, STK36, SPEF2, LMNB1, LOC100131067, SAT1, NHLRC1, SLC10A7, TES, NPR1, RALY, RAD51C, ACKR3, RBM34, STON1, MTDH, PPM1J, SLC34A2, YTHDF2, CEBPD, TMEM41B, PUF60, SEZ6L2, FAM168B,
CLIP3, HAUS6, LOC150776, NOXA1, LOC145216, ZSCAN2, FOXO4, GPR158, ZNF232, MYL6B, COIL, CKS2, VWA8, FLJ35946, MRPL11, APOBEC3B, AIG1, AMFR, CHCHD6, C14orf39, RTF2, EXOSC1, CENPH, PIN4, MARCHF10,
CHST11, THAP6, ELAPOR1, HMGN3, CLPX, KIF17, RNASET2, USP51, LOC100127983, GALNT10, MATN3, RAB6A, PRUNE2, LRP1, LCN10, LOC100129361, ZMYND10, INTS8, LNPEP, ZNF354C, PRORSD1P, MEX3A, LOC100302401, SDF2, TMEM151A,
BCAS3, NAPA, BROX, TMEM267, CFAP410, PRDM1, GFPT1, EPB41L4A, TENT5A, RNF187, ZGRF1, SGO2, UQCRC1, GOLGA7B, RAB33A, MAPKAPK3, MIR4634, PRH1-PRR4, LOC100507299, MRPL44, DGKK, ATP2A3, DNMT3A, WDR5B, EPHX4,
LOC152217, DAPK1, PBX3, DAPK2, LRR1, ITPR3, HPD, GK, CCDC136, ZNF3, ERLIN1, TMEM106C, HCN3, RAB22A, FBXO45, LOC100507127, ZNF546, LOC84931, WWP1, FOXN3, LINC00265, HARBI1, METTL5, OPRD1, FRAT2,
NLRP14, NUFIP1, GALNT11, CTNS, SEMA4C, GBA2, THAP7-AS1, OLFM3, TOP3B, PARD3B, EMP2, SH3BGRL2, CPEB4, SPATA32, ZNF57, TRAPPC9, HPCA, NUP188, NR4A2, TMEM127, ANKRD34A, EIF4ENIF1, HES4, TTF1, GPR153,
JADE1, CALM1, PET117, DNAJB1, HIRA, STXBP3, SNX13, MANBAL, GRM2, ATP5F1E, ZNRF2, POLR1C, SCRN1, TAMALIN, CFAP210, NUBPL, ACTR10, WTAP, TFPT, CARD10, TUBB6, MRE11, WIF1, EEF1AKMT2, DNAAF1,
CDC40, PARP9, PIGB, FBXW8, MFSD1, TFIP11, ZCCHC17, FBXL18, RAB1B, PLEKHB1, SMIM12, NDUFAF8, PARS2, METTL25, IFI27L2, ZRANB3, PXK, FAM222B, DGKZ, FKTN, HSPA13, CD164, MAP2, GLB1L, MGARP,
LOC729966, WHAMMP3, LDHC, GRM7, TCP11, LOC100505483, CFAP46, DEPDC1, MIR614, RPL22L1, HELQ, STRADB, MMAB, LOC286190, MIR596, JOSD2, ITGA5, TIMM9, GPR143, ZNF664-FAM101A, ZNF664, SHLD2, SDK1, ATP2A2, C6orf118, FBXO30,
HOXD8, PHOSPHO2, CCNG2, TIGD7, SRRM4, GTPBP10, FKBP7, RPS20, TUT4, NADK2, NBPF1, ERICH1, RSPH4A, DUT, KAT7, APEX2, NDEL1, SPAG17, NCR3LG1, EMC3, CHAC1, EPCAM, NPTN, ODAD3, MIR3191,
RPL35A, CCDC13, CA5B, OTULIN, SLC33A1, PGAM5, RAI1, TRAPPC5, LOC340544, CCDC28B, NEK2, CPNE8, DOLK, NTSR2, MTMR7, TIMM13, NGLY1, USP44, RPP25, ABCG2, MKKS, PXMP2, GRID2, SLC19A1, AMZ2,
MAZ, TRANK1, RUBCNL, BBS4, BEND6, CSTPP1, PSMD3, TMED3, RAD52, CBY1, LOC100505478, ZNF575, DDX18, NLE1, TMEM150C, ANKRD31, EHD2, CSRP2, ZCCHC9, ZNF221, FSIP1, INSYN1, FGF14-IT1, ZNF276, ZNF417,
TAF3, RGS9, HMG20A, GAK, APCDD1, C1D, CDH2, FGF13, EPOR, DTL, MOGAT1, TRIM46, PIKFYVE, CELF3, ZNF214, RALGAPA1, RLF, GRIN3B, LOC285626, SRXN1, THAP9, PRMT5, ST13, BRF2, CIAO3,
SLC22A23, PIK3AP1, ZNF451, PAQR3, NAALAD2, ZNF815P, ADM, HMGN1, WDR86, SWI5, RASGRP1, TMEM45B, LOC100507589, ENTPD5, MSH2, LOC100505648, ZMYND19, POLDIP2, GPATCH4, TMEM263, PTF1A, PDHA1, CYREN, OXLD1, FPGS,
STEAP2, ARL16, MYLK3, CD40, RBM42, FBXL5, ALAD, CLXN, ACTL8, AP3S2, ERBB3, NXT1, KIAA1586, RWDD3, COA4, FHAD1, ZNF875, USP28, TMEM117, TRAPPC14, TGM2, NELFA, SNORD25, ZNF791, PER3,
STAM, ARFGAP2, HOMER1, LOC440600, SKP2, NUF2, SHISA3, C6orf52, OXGR1, SYTL1, POU3F2, DHRS13, MATR3, AVL9, GNPTG, PPP1R2, HES1, NFYA, DOCK2, PRAF2, CCDC43, DLG3, KCNS2, PSMA3-AS1, MIR3190,
PRMT1, FANCA, CA8, IMPACT, MARF1, WNT9B, ANKRD6, UBE2B, H3P6, MRTO4, TRMT61B, WWC2, MAP4K3, PEX11B, MCMBP, ZBED3, LOC646851, ARFGEF2, SLC47A1, GPR180, TMEM132E-DT, STAG1, KIAA1328, TRAM1, FBXL16,
ZNF674, DNAJC24, RANBP1, ASAH2B, EARS2, ZNF292, HARS2, STARD4, CALR, ATM, ADARB1, NDUFS3, PGP, CEP89, CCDC88A, FBXL19, LPAR2, SACK1H, SLC7A4, GALNT4, ATP5MK, EXOC5, TOM1L1, HACD1, TDRD7,
CEBPA, KDM1A, C8orf48, SCRN3, ZNF660, CCDC120, KCTD3, APLF, NDUFB5, CYB5R1, NEIL3, CFAP299, ZNF667, VPS13B, COL8A1, SDHB, CENPU, VAMP1, MIR4708, HEATR1, C11orf52, SCRT1, USPL1, GOLT1B, NCOA3,
APOO, MEAK7, TMEM132D, MRPS2, TTBK2, PDHB, TBK1, CELF4, LOC284798, DYRK3, CIDECP1, IPO13, C1orf159, CCDC88C, SLF1, GALNT8, ISY1-RAB43, LOC401588, BLVRB, RNASEH2B, CXCL5, POP4, UBE2L3, ARFGEF3, CASC2,
FBLL1, C1GALT1C1, EIF3K, SCAMP1, TAC1, DPY19L4, ADARB2, STK10, SLC20A1, ZSWIM6, MYLK-AS1, SMG9, ZER1, ZNF223, SGPP2, RAET1K, CBLB, FOXJ3, DENND1B, PLA2R1, THNSL1, CHST10, SRD5A1, TPK1, AMOTL1,
ANKRD2, LOC100128252, ARPC4-TTLL3, ROR1, TMBIM1, XYLB, MACF1, KRT18, CTH, KLHL20, DISP2, RAP1GAP, LOC100132356, GRM4, OSBP2, RNF32, LOC728743, MDGA1, SLC6A5, CHD6, AMER2, SSC5D, FSTL5, LEPROT, RHOA,
LOC100506930, POLE3, ZNF623, UNC5CL, LINC01588, ATF7, CDC73, MISO1, SLC6A6, REPS2, TEX11, OGFRL1, DMRT1, GPR83, MTRES1, C8orf82, CALHM6, RMC1, CPSF7, DPP7, ZNF783, OSCP1, IFT122, ITGA3, PIAS2,
DNAJC5, MT1G, ARFRP1, ANO5, STMN1, NOCT, AKAIN1, AGPS, NDUFB10, ARPC5, PCDHGB1, SMAD6, LINC02875, BPTF, TMEFF2, RPE, ULK2, BIRC2, RGMB, SLC25A46, GCC2, BMS1P4, GPX1, PACSIN3, LRRFIP2,
CIAO2A, SYNPO2, GABRG3, UBR1, LPP-AS2, BEND3, MIR2682, EEF1A1, DNAJC13, MIR1915HG, ARID4A, SLITRK1, SART1, SLX4IP, SQLE, CENPF, PATJ, SPRED1, GTF2E2, ZDHHC3, MTMR6, COL26A1, DHX32, PCMTD2, MNAT1,
SAP30BP, MIS18BP1, CCDC178, ASXL1, SMIM15, NOP14, KLHDC9, CSRP1, LCOR, ZNF625-ZNF20, NAE1, FLYWCH1, ENC1, GSTO2, C2CD5, TMEM259, CLN5, TMEM168, HS3ST2, CEP15, ZNF585A, TMEM200B, MRPL20, FADS2, ADCK1,
LOC339290, TBCCD1, ARL3, SLC25A4, MIR3143, CAHM, NUDT10, PARP1, TMSB10, PPOX, GBA1, GEMIN7, MAGOHB, CMPK2, SEC24C, RAPGEF5, FICD, SLC71A3P, MYCBPAP, NDUFAF1, SETD1A, CA11, PRRG2, WSCD2, THEM6,
IGFBP3, RPF1, KCNN3, ZNF155, SUMF2, KBTBD11, MARCKS, TSC2, HARS1, NUDT22, VAMP8, CACNB4, SIRT5, GLMN, IP6K1, CAPN7, ZNF354A, SLC16A12, MAP2K5, CENATAC, ARHGEF12, RRAGA, DBF4, ACSS3, KATNAL1,
MIR203A, ZBTB26, B3GALT5-AS1, RFK, CIPC, CCNF, SLC2A14, HCN1, RNF212, ZC2HC1A, MXD1, LLGL2, AXL, PCSK4, SEC24A, KLF12, KXD1, MIR212, RPS4Y1, ZNF134, CFAP20, VAX1, SHQ1, KRIT1, LMO1,
SPAST, UBTD2, C1orf220, AMOTL2, HEY1, BARX2, HELB, HASPIN, DRG2, TRPT1, DAW1, CTDSP1, USP9Y, NUB1, KCNH8, PHAX, G6PD, KCNH1, TOPBP1, COPS2, CEP57, LOC283481, ILF2, LOC731223, UBAP1,
PHETA1, DIPK1B, MAN2B1, ZFP82, ZNF324B, COPS4, LINC00526, TM9SF1, PLCXD2, APMAP, MAF, SVIL, RANBP2, BUB1, CELF6, RMST, SEMA6D, SYT14, PNMA2, INSYN2A, EMC1, EIF4H, SPAG5-AS1, AMDHD1, CCT5,
KATNIP, HIGD2A, CENPK, TXNL4A, HTR5A, FAM221A, STK38L, IL1R2, CABCOCO1, MIR1539, KLHL4, ANKRD13A, SEMA3F, LYSET, SPATA17, PNPO, POU2F1, NOP10, NEMF, WWC1, ESR2, ANAPC2, FIGNL1, ALAS1, ZBED11,
B4GALNT3, RPSA, DNPH1, TXLNA, EMID1, MIR4651, PTPN18, FAM227B, GAL3ST3, SMC5, CUX1, FAN1, UBE4B, CFAP74, PARPBP, MAU2, CEP41, EEPD1, SNORD48, TIFA, WDPCP, TRAPPC6A, VGLL3, NCSTN, KCNJ2-AS1,
PCDH9, AGAP2-AS1, NTSR1, SASS6, CFAP77, ADH5, CASTOR3P, MMUT, CIRSR, DCLRE1A, PRMT9, CHST6, FAM76B, BACE1, SNF8, GPKOW, NUMB, ALG14, POLR2B, TMEM248, KCNH7, RSU1, TMEM131L, HADHA, UFM1,
LOC100505746, NFKBID, GPR63, HOOK1, XPO6, BACC1, DYNC1LI1, SMIM43, INTS1, RPL39L, LIAS, LOC100499484, FIBP, SNX29, TMEM272, STAU2, PAN3-AS1, COPB2, KIAA0319, BPNT1, WDR82, LRGUK, NCKAP1, MRNIP, PPDPF,
MTERF2, FDXR, ICOSLG, ENTPD8, POLA1, RWDD4, NRN1L, TTC21B, TMEM63C, ABCA2, SAFB, EXOC2, ZHX2, CLHC1, ZFYVE26, AMIGO2, RNF25, CDCA5, GNPDA1, SEMA6A, KBTBD2, MIR7-3, DBNDD1, NOP9, LRP6,
CELF5, CBX6, POP1, MRGPRF, COP1, EXOC3-AS1, KANSL3, SEC23A, RHBDD1, ZNF460, FKBP15, HCK, INSR, EME1, WASHC2A, PLCE1, NENF, PURB, CCDC122, ANXA5, MIMS1, PMPCB, PARP14, MARCHF4, TMEM8B,
CHCHD1, ANO3, GCSH, LOC100288846, EHHADH, GUCY2EP, GNPDA2, IPMK, FGF22, PDXDC1, PMVK, KCNH6, DKKL1, ARHGDIA, INPP5B, LOC100131208, CATSPERE, CCDC171, FAM133B, IRX2, ECHDC1, DPP9, TNIK, MYOF, PABIR3,
LOC100506068, CEND1, TXNDC12, CPPED1, LHFPL1, TM2D3, NSUN5, BCRP2, FASN, SFI1, ARFIP1, PTRH1, KHDRBS1, CRYBB2P1, STOML2, AHI1, C1QL4, NXPH1, ZNF300, LOC389705, LOC648809, CFAP276, MYO1B, TAMM41, SLFN5,
ARAF, TMED7-TICAM2, REL-DT, SCN3B, MREG, MTREX, APBB1, GNB4, ZNF488, PPP1R8, SVIP, GGCX, IL11RA, ACADM, ZNF813, GINS4, NEO1, ZNF329, RBM4, BICDL1, ATP5MC2, FAM229B, SS18, PAPOLA, HSP90AB1,
POLR2C, RAB14, ENTPD7, HSDL1, RO60, MEGF10, RMRP, CUL9, SPATS1, REST, TUBA1C, NSUN6, PAIP2B, GTF2E1, RARRES1, NAA10, ELFN2, PROSER2, LCA5, OAS3, DNAI2, NDUFAF7, MIR22, KMT5B, ADGRG6,
REEP1, TSNARE1, KCNS1, CLIP2, ADAM17, FANCD2, ZBBX, ABLIM3, ZNF321P, TBL3, KCTD21, SLC9A7, SNHG4, GABPB1-IT1, GTPBP4, HS6ST3, SV2B, TMEM9B, USP12, EPHB1, ARL2BP, MED14, PID1, LRRC52, FXR1,
MIR3917, SMPD3, L3MBTL4, CNOT8, FSD1L, VPS9D1, LINC00954, POU4F2, POLR2J4, RPP38, TEKT3, LPAR4, POLR3C, CPLANE1, ZNF438, SHOC2, MBTD1, ANKRD37, TMEM25, KCNJ4, ATP5PO, INTS14, WDR74, TEDC1, E2F5,
PPP6R1, KIFC3, PLD5, CALM2, RRP36, CRTAC1, LRRC37A3, CCDC32, EIF1AD, PHKA2, SLC25A51, SLC4A4, GADD45B, ZKSCAN7, RPAP3, TUBGCP6, ZNF33B, H3-3B, MIR4497, IQCC, DTYMK, STMP1, TCN2, DDIT3, ADAMTSL5,
MRPS10, DNAL4, IRAK4, RFNG, LOC100505894, KIAA0825, PRKACB, PLBD1, SORCS3, PPP1R42, ZNF263, TM7SF3, SYT5, IRAG1-AS1, ANKRD13B, DDX55, TRPM7, PTRHD1, TRMT6, TUBA1B, TRIB1, PTGDR, PDE2A, RIMS2, CTSA,
TSC22D4, PCNX1, TRIM45, COPG1, SUGT1P3, PSMD4, RTKN2, TAS1R1, LHX3, ADAT2, PTPN11, SELENOM, MRPL24, GADD45G, SLC17A8, C3orf80, HNRNPA1L2, GOLGA8B, SEC61A2, NEUROD4, ELP4, CPEB3, PEMT, LOC729911, NME4,
CAND1, PSMC4, TNFSF9, CNOT7, RGL1, ABCB10, ZNF500, DYNLRB2, ARHGEF40, CCDC180, ARID2, CFAP144, VPS54, EIF5A, GEMIN8, RILPL2, CFAP68, LMCD1, NOVA1, TBPL1, AGTR1, GJA10, EEF1D, GOSR1, COQ8A,
ZNF696, RAB37, H2AC4, RBMS1, COBL, PALM3, UBXN8, MVB12A, LOC100128977, UQCRQ, FLVCR1, DDX41, MOAP1, ZNF688, CDC37L1, C11orf71, ZNF524, HSPB6, TAF1D, TAF10, CELSR3, MIR423, MRM3, SACK1B, DESI2,
NHSL1-AS1, NDUFA3, SPPL2A, TMED4, DYNLT1, IFIH1, FAM171B, RNF141, CCDC163, SP2, MRPL30, RRN3, TBL1X, SPRYD7, COMMD6, HOOK3, C9orf43, OSBPL7, MYEF2, DRD2, PARP15, RBM4B, PPCS, C1orf21, NAGPA,
KDM5A, DCTN6, GABRA3, HESX1, MOB3A, ELOB, EAF2, NDUFC2-KCTD14, ISOC2, IFT56, NAPRT, VSIG10, PIP4K2B, SLITRK5, TYW5, ABT1, ACSF3, SETD7, TM7SF2, TSKU, ALOXE3, AMZ2P1, TTTY18, PAK1IP1, GRIN1,
PDLIM4, ZNF74, RBPJL, MLF1, LYPD6, ZNF778, FKBP1A-SDCBP2, TMPRSS12, POM121C, BARD1, OGDHL, DNAH12, HMGCR, PLEKHG3, VSTM2A, GPRASP3, YPEL2, LOC100289341, ZEB1-AS1, NIT2, CHGB, HINT1, RTL6, CDT1, TCF7L1,
ZNF697, NSUN2, SLFN11, SH3BGR, CALCOCO2, BIK, ARL1, KIAA0586, ZNF106, SDCBP, TMED7, C12orf57, TAF6L, AP3D1, NUFIP2, VANGL2, HDAC9, PRDM4, GALE, TJP1, SETDB2, TMEM131, DEGS1, TMEM135, SCTR,
LNPK, USP25, CYB5A, B3GNT4, DGLUCY, GOLGA7, ACAN, MIPOL1, LOC100506368, ZFP36L1, GJC3, MXRA5, MYO6, CERCAM, TRERF1, SUV39H1, HSPA12A, BTBD10, TAX1BP3, ZNF143, DHX57, PIR, VPS37A, SENP3-EIF4A1, MRPL48,
MIR1181, LOC400027, CDK6, PABPC4, TYK2, CRIPTO, NRF1, GALNT9, HDGFL3, UBOX5, KRT8, GEMIN4, MIR3621, IMPDH1, BTF3, UCP1, ZNF597, PALM2AKAP2, FRZB, CEP170, TPRA1, NECAB2, CCDC107, TFDP1, RUVBL1,
INTU, COL1A2, AP3B1, LBX2, MYBL1, ANXA11, KCNA4, LOC100507053, BCL11B, RPP30, KLK12, AMIGO1, SND1, ST6GAL1, FBXO10, THOP1, RPS6KA6, USP20, UBR5, CSNK1G1, GGCT, ASB6, MTHFD2L, RNU11, TNC,
TIMM22, MIA3, GTF2H2C_2, PARK7, ADCY8, GOT1, LOC285547, PHTF1, TREX1, AGO3, C15orf40, C1RL, ZNF202, PELI3, AGL, PLK3, EPHA10, CTDP1, NRARP, PFAS, PTPRVP, RTN4RL1, MON1A, SPCS2, VGLL2,
LOC100507466, TMEM179, PRPF8, GNAI1, ARHGEF18, PEX1, NUDCD1, SPTAN1, RICTOR, POLR1E, LOC100289561, WFDC5, RAB18, RPL21P28, WNT1, ZFYVE9, CNBP, PTPN23, NUP107, LOC100289495, ZNF133, PIGA, ARHGEF10, TXNIP, TIMM10,
VPS37B, SIGMAR1, WDR91, NBR1, EBNA1BP2, CREG2, RBM10, GRN, HYCC2, RBM45, PSMG3-AS1, ABCD3, CFAP58, IKZF3, ARPC2, HPS4, PHF20, TIRAP, HSF1, BEND5, RSL1D1, FAM168A, AREL1, IDNK, MATN4,
GTF2A1, CTNNBIP1, BLOC1S6, HSPB8, MAK16, ARL5B, ZNF334, EIF2S3, LOC645513, TMEM215, IFITM1, NSG2, MAP3K6, NFS1, GLI4, KIAA0513, CNOT11, SSX2IP, HNRNPA0, AGFG2, ECD, RAB3IL1, CD2BP2, ICE2, FADS3,
SRRD, MIS12, ZC3H18, GLOD4, PPM1H, NARS1, DDX59, BTAF1, DYNC2I2, ATP6V1B2, KDM3B, LOC100506994, ARMCX5, CHST13, RNF115, WDR25, MCTP1, RIC1, PLEK2, PNMA8A, SNORA17A, MRPL50, CBLC, GRHL1, SCFD2,
ANKHD1, FGD4, CARMIL2, ZDHHC8BP, TBC1D25, MTHFSD, GADL1, LKAAEAR1, SCN9A, MRPS16, HNRNPUL1, CDA, PTPN5, RFX2, CTXN2, MMP25, DNPEP, SLC30A2, APH1B, ZKSCAN8, TRPC3, TSG101, LOC338739, ERCC6L2, SPCS3,
SLC35D2, EXTL2, ICAM5, ANKRD45, ATG2B, ERG, PUS7L, CYB5R4, RAI14, NPDC1, PXDNL, MBOAT1, HHIPL1, KEAP1, ORC3, EBLN3P, VTRNA1-1, CBX2, SPEF1, SLC26A6, DHDDS, EYA4, RAB4A, SRCAP, COBLL1,
CNPY4, LSM10, DDX12P, HSPA8, HELZ, ISY1, SAR1A, LOC100129518, ADK, TMCO1, LOC400604, DIAPH3, RABEP1, ESX1, TOLLIP, NOTCH2NLA, TRPV4, CDH10, RERE, CASP6, PARD6B, ATG101, PSMD7, NFIA, PEX39,
XRCC1, WRNIP1, RAET1G, SALL4, CLTCL1, CEP350, FBXO48, RELB, METTL21A, ASB3, PRRT3, HADHB, SYF2, HACD4, ERP44, IDH3G, ZNF445, LRFN5, SOD1, LOC400891, PPAT, CGGBP1, MUC1, MARK2, ATP8A2,
TTLL10, TMEM130, GFM2, EMC8, CWF19L2, NBEAL1, PPP1R1A, GSX1, HAS3, LUZP2, DDX51, ST8SIA3, CCDC87, METAP2, SLAIN2, SNX1, U2AF1, COTL1, BHLHA15, MOGS, SMG8, NYAP1, TPGS2, SEC24B, CDC37,
MTG2, GALNTL6, BICD1, TSR3, AANAT, FNIP2, PICALM, GTF3C3, EDEM1, CPNE9, ANAPC1, ILK, ZFP30, SRRM3, NMRK2, CTPS1, COL12A1, PSME3, MIPEP, TRIM38, SLC9D1, FIZ1, ZNF565, FAM86HP, ZNF271P,
GFUS, MMP19, ZFAND2A, SGK1, DMXL1, CBX8, GPR37L1, SUGT1P1, TMPRSS2, NPAS4, RAD51, NET1, C1QTNF6, NUDT17, SVOP, WWC2-AS2, CCT6A2P, LOC728723, MELK, MTCL2, VPS26C, LOC100190939, AKIRIN1, MELTF-AS1, SNHG32,
UNC50, BHLHE23, AFG2A, KCNJ11, GOLGA1, SLC25A19, ELOVL6, ZNF555, MRPL40, TP53, SEPTIN11, NUP85, RPA2, EPB41L3, FAM199X, ASH2L, STAG3L4, MIR4785, MT2A, CTSC, NHLRC2, LOC100505738, FBXO15, CCDC22, TINF2,
SFRP4, ATP10D, ANKHD1-EIF4EBP3, CFAP65, NRTN, CDC25C, MIR1292, ACTRT3, EIPR1, RBX1, LHFPL6, IQGAP2, RGS22, ZMYND15, OLFML2B, PCOTH, IFT25, TUBE1, CYB5B, CAMSAP2, DPY30, PACRGL, P4HA2, BKGD, DPPA2,
STMN3, DAZAP2, ZDHHC1, ACLY, ZIC5, CISH, CPOX, ICAM1, OXSR1, EIF5B, SLC2A6, GSTP1, SARM1, RAVER2, NDUFA10, RECQL4, CDK11A, OGDH, DCUN1D2, BORA, TATDN3, RPL21, COXFA4L3, SECISBP2L, CBS,
SNPH, POLA2, OXSM, ZNF843, SPP1, OSBPL1A, SCAF8, POLE4, MT1H, LOC440288, ZNF582, NUP88, FYRD1, F2RL1, CHMP4A, LETM2, PARP11, ENTREP2, FN1, GPN3, BAG4, LOC728613, PHF1, MORF4L2, SLC25A32,
P4HA1, ACSM3, NEFM, MTNR1A, SMNDC1, BRAP, COX4I1, PDE8A, STAR, TPD52L2, PPP2R3B, ACTN1, IDE, ETV1, DENND6B, DNAJC3, GGT7, VSTM2L, MIR143, CASP7, SETD3, MIR4729, TFB1M, CEP131, EMC7,
FBXL6, SUCLG1, RPS26, KCNJ9, CES3, CPLX1, ADPGK, PRR14, FZR1, AKAP10, CHPF, GDPD5, NBEAL2, LOC730102, ZNF14, LMBR1, STK16, SNTA1, PRKCE, SRF, PTPN2, NUDT6, ZNF354B, DEF8, RNU12,
LOC100499177, POLDIP3, TMEM170B, NTN3, SLC35F1, COA3, CDK11B, METTL14, TXNDC9, FADS6, PACSIN1, WAC, INTS6L, PILRB, TTBK1, CLN8, CRACR2B, MRI1, AKAP11, CCT6A3P, METTL4, ABLIM2, RRAS, IAH1, LIN28A,
PHTF2, INPP5J, RRM2B, FLJ43390, CIMIP1, GSTCD, VIM, THSD1P1, ITPR1, TPT1, IFFO1, MCOLN1, TP53INP1, TM6SF1, GNG13, SLC25A40, RASSF6, RETREG3, HIP1, ZNF554, BMP2K, TMEM52, RPL18, KCTD5, CEP162,
SPRTN, APOM, GPR6, BLMH, ERICH3, SLC66A1, HSPA4L, MIR1-1HG, TTI2, MRPL27, ZNF804B, KLHDC1, SMARCD1, RPS6KC1, LRRC24, DSG2, F7, ST8SIA6, QSER1, BLOC1S3, MID1IP1, HACL2, CCDC34, MTERF4, LIX1L,
GOT2, GRHPR, ZFAND6, SLX9, PKDCC, RMI2, C1GALT1, NDRG1, VPS11, NTAN1, FBN2, SMARCA4, KHK, TMTC3, COL6A4P1, FASTKD5, MCM2, POLI, LRRC75B, KCTD13, SYNJ2, CGREF1, TTLL4, LOC100507064, LOC100507634,
FOXRED2, IL17D, TIA1, LOC100616668, DGKI, CCDC63, CEP57L1, ZNF630, SPAG7, IL17RC, GJC1, KRCC1, RHOC, ZCCHC12, FECH, STK11IP, SEMA3E, TMUB2, NOL7, SLC35A4, MIDN, DTWD1, RPIA, DAP, NCAM1,
UBE2D4, TBKBP1, FLJ30679, ALDH1A2, SYNC, PKM, DAGLA, F10, ALDH1A3, ENTREP3, TMEM205, AGAP2, BRD3, CALHM2, DHX37, CAMK4, MIR100HG, ZNF543, XKR4, CLPSL2, IBTK, SYP, EML2, BBS2, DPEP3,
ZFP62, LRRC8B, STAT6, ERMN, IGF2BP3, QKI, RAPGEF6, ZFP3, AGTPBP1, ST3GAL3, TMEM60, CES2, PSEN2, COPS7B, TEX22, UVSSA, ZNF280D, ADGB, MARCHF5, SMIM14, TRPA1, OTUD1, MAP3K8, CIAPIN1, ARHGAP26,
SLC16A11, STARD9, LOC100131496, EDC3, GALNT5, BCL11A, PAM, XPO1, SERPING1, DACH2, LDAF1, GNAZ, SCNN1A, REPIN1, EBI3, CDCA4, PSMD9, ZNF622, GCNT2, MFSD12, KIF14, CELSR1, DGKE, ACTL6B, MITD1,
SNRPE, CATIP, DEK, DNAJC25-GNG10, ERCC6, NAP1L4, KDELR2, KANK2, TMEM221, RGL2, C1orf87, ZNF786, ZSWIM8, PEX3, PPP1R9B, CUX2, GNAI3, ZNF517, CIP2A, MROH8, CNTNAP2, ZNF79, USP21, FDX1, TMEM53,
KDM5D, DCUN1D1, HEATR5B, MIR431, TFAM, CTCF, NOD1, MT1DP, ADNP, NMBR, TRAPPC11, NACC2, NDUFV1, CFAP47, PORCN, GLUL, MLEC, SNX16, TBPL2, PSMC3IP, DUSP3, KCNT1, ASPHD1, NDUFS7, PCDHB5,
CENPV, DPY19L3, DNAJC6, MKRN2, ODF2, NDUFC2, CXXC4, ZBTB16, TBC1D5, SLC39A1, LOC254128, ARSA, XKR7, RPL10L, KCTD10, CDH7, SAXO6, WDR83OS, CDK7, UACA, SCRIB, EIF4EBP1, PPP1CC, PMS2P3, ACBD5,
NCBP2, LOC100132774, GTF3C4, FLVCR2, PALS1, VDR, AHI1-DT, CAPS2, SPRY4, HSCB, MKRN1, HES3, TERT, GINM1, GPAT4, ZNF132, MMAA, LINC00115, URGCP, ZCRB1, F2R, TMPPE, UVRAG, SETDB1, H3-3A,
MED21, UBFD1, SPO11, RTF1, ZC3H7B, CPQ, AP3S1, BBOF1, KBTBD4, RHCG, CFAP52, PLK1, PSMD6, GATC, ZNF75A, PEX16, KMT2A, PTPN21, DUSP18, SFXN3, ALDH2, B4GALT7, ECSIT, ANK3, LPP,
PRMT7, CLBA1, RND2, ZNF501, LZTR1, TMEM167B, LHX5, CLCN7, BNC2, AGPAT5, LYPD6B, RRP15, MPHOSPH8, FN3KRP, MAST2, LRP12, CACNG7, FAF1, CXCL2, DNER, ZNF77, IMPA2, TDG, PAFAH2, MIR130A,
CIAO2B, ADAMTS17, ANO10, PEAK1, LRRTM3, ASF1A, HINFP, BSG, ID1, KHDC4, DNAJC25, ZEB1, PNPLA7, IFT46, SPG21, AP4E1, SENP3, PRKCSH, ZBED6, SEZ6, NUP155, ARFGAP1, RPS19, IWS1, ZNF883,
ZNF620, FBXO34, KDM2A, NEU3, MYORG, ELMOD3, INTS5, PUSL1, PGS1, CALCOCO1, SLK, ATRIP, MIR7-3HG, RABGAP1L, ANAPC13, ZNF234, SMARCA1, SLC30A7, SHISA5, PPIL4, UNC13A, IFT70B, AVPI1, LOC100289509, TIMM21,
POLR3K, QNG1, DZANK1, CCDC60, RER1, TAF1C, CA2, CAMTA2, SKIC3, SPEN-AS1, RNF144B, HERPUD1, STON1-GTF2A1L, ZNF763, CPLX2, RABL2B, FAM117B, HGS, RWDD1, TPH2, BIRC5, ANKMY1, CHCHD5, LOC100133091, ZNF740,
EREG, D21S2088E, PFDN1, AHCYL2, EXD3, RFX4, EFCAB14, ADGRL2, BPHL, CD44, AEBP2, CACNB2, DCDC1, RASA4, MARCHF6, RABGGTA, P2RX7, SIDT2, SPATA7, RGS16, TLR5, VSNL1, ACAP3, ZNF440, DRC5,
SBF2, CENPQ, PROX1, LOC374443, TRPC7, CLEC2L, LTBP1, E2F7, MIR210HG, PLXNB3, EOMES, PLK2, CGNL1, BICRA, MATN2, SYPL1, ULK3, ETHE1, ZZZ3, ZFPL1, HSF4, ALG8, AK4, HNRNPD, MRPL37,
COQ5, SLC38A4, PLPP1, SLC38A9, FLCN, RABGEF1, ARID3B, ATOX1, POLE2, LOC440117, PHAF1, LOC100630923, FASTKD1, REV1, BAZ1B, CNMD, RAB26, QTMAN, MAML3, CDC42BPG, TAFAZZIN, SETX, NDUFB11, PASK, SEPTIN3,
GLRA1, SPTY2D1, THYN1, SLC6A9, AP5M1, SCAF1, PPHLN1, C2orf42, PARP16, PDS5B, BPGM, SPAG6, ITGB3BP, FAM110B, MTFR1, TSLIG3A, MTA3, FAM111A, KCNB1, FAM171A2, POM121, ADCK2, TCEANC, ARRB2, FSTL1,
IL6ST, MDH2, UBXN2A, CALCA, MT1E, PPP1R35, RAD51AP2, MALAT1, NQO1, FAM149B1, ZSCAN25, SYT17, PRPF18, KCNJ12, RCBTB1, PHOSPHO2-KLHL23, C18orf32, MSRB2, APCDD1L, COQ10B, SPATA2, KIF22, STX5, MAIP1, OLFM2,
RUNX1T1, GOLGA5, SYNJ1, URM1, PIERCE1, RNF32-DT, WBP1L, NDUFAF4, ALG2, HECTD4, EPHA2, PRDM5, REL, TRAPPC8, PRKRA, UBA52, UBE2V1, ZNRF1, LRRC42, MT1F, CDKN2AIP, LOC641298, DPH6, ARHGAP11A, TCAF1,
PSME4, REEP5, SLC7A6OS, TTC9B, MDH1, PLD3, GPR160, DNAH7, CER1, NIPAL3, LRRFIP1, SSH2, NSD3, ZNF367, FHIT, RAB15, TNFSF13, PSMD8, EIF4B, IGF2BP1, CSTF3, KAT2A, GATA5, PYGO2, MEX3B,
NSL1, CHRNB1, PLEKHA3, TCTA, LONRF1, CD58, DCAF7, NECAB1, PRXL2B, PPID, AKIRIN2, MIR3180-4, AP3M2, TIPARP, GCN1, FZD8, NOL4L, ALMS1, STAT5B, PSMB3, NBPF3, FKBP1A, ZNF461, KDSR, EBAG9,
SPTSSA, SYNGR1, UCHL5, MPHOSPH6, TXLNG, YAE1, EFCAB10, TBX18, PHLDB3, ANKRA2, LOC339529, INTS12, APBB3, SWT1, LOC100505583, ABHD10, EHD1, RAB24, ADAMTS9-AS2, CFAP90, TPR, S100A10, PLEKHM1P1, TMEM230, RUSC2,
BCL2L13, SGCZ, PJVK, ZNF600, AP2M1, CUZD1, GJA3, CNTN4, LOC100129961, PAPSS2, ANKRD12, GTPBP8, CFAP161, RRP8, EMC4, CCDC77, VSIR, DIRAS2, DENND4A, ZKSCAN1, ZSCAN30, ZNF639, SP9, FBLN7, TTC8,
MPDU1, PCDHGC4, CDC123, EIF5A2, CAND2, INO80, TEFM, C22orf15, TGOLN2, MINAR1, OVCA2, MAP3K5, ZNF808, CNOT1, NAT14, HIGD2B, SLC26A8, CENPA, CA12, MSANTD4, KIAA1191, GDAP1L1, DDX39B, C19orf47, ARHGAP5,
RNF138P1, ATRN, ACTR6, SYNCRIP, MAPK8IP2, LMOD1, ZNF594, GAA, BCCIP, SNRNP200, PDE7A, USP39, ZNF677, FABP5P3, LOC283050, CD63, POLR1H, TMEM185A, RPRD1A, ING2, APOLD1, RBM47, ROMO1, ANKRD34C, STK11,
ZHX1-C8orf76, FGFR1OP2, LOC100128822, MIR1915, UTP25, LRRC1, KCTD18, LSM14B, WTIP, RBL1, INTS15, MARCHF7, HDAC5, MCM3AP-AS1, LETMD1, ARL4D, ZNF225, PPM1B, DICER1-AS1, SPNS1, PINX1, SOX2, A1BG, CDC20B, EFHB,
LOC100130275, TMEM107, BCL10, DENND5A, SAXO4, FBXO46, THOC5, NIPAL4, GNL3, ATG16L2, PCGF1, TIMM44, TRIP11, COX20, TCF7, ITGB4, PANX1, VTA1, LOC100134713, LOC100505715, C2CD3, LOC100128338

Gene list: HDAC2 H1-hESC hg19
